Set: Fatty acid oxidation(Mus musculus)
Species: Mus musculus (genes given as human orthologs)
Database: Harmonizome dataset WikiPathways Pathways 2014
Link: http://www.wikipathways.org/instance/WP2318_r73549
Set type: pathway

Genes (11):
- ACAA2 (acetyl-CoA acyltransferase 2)
- ACADL (acyl-CoA dehydrogenase long chain)
- ACADM (acyl-CoA dehydrogenase medium chain)
- ACADS (acyl-CoA dehydrogenase short chain)
- ACADVL (acyl-CoA dehydrogenase very long chain)
- CPT1A (carnitine palmitoyltransferase 1A)
- CPT2 (carnitine palmitoyltransferase 2)
- ECHS1 (enoyl-CoA hydratase, short chain 1)
- HADH (hydroxyacyl-CoA dehydrogenase)
- MTTP (microsomal triglyceride transfer protein)
- SLC25A29 (solute carrier family 25 member 29)
